Conus magus: curated Gene Ontology annotations
Source: UniProt-GOA
Evidence codes: EXP inferred from experiment; IDA direct assay

A2-type glycerophospholipase activity (molecular function, GO:0004623)
- Q9TWL9 (Conodipine-M alpha chain): enables, EXP PMID:7876086

lipid catabolic process (biological process, GO:0016042)
- Q9TWL8 (Conodipine-M beta chain): involved in, IDA PMID:7876086

extracellular region (cellular component, GO:0005576)
- P56636 (Alpha-conotoxin MII): located in, EXP PMID:8631783
- P05484 (Omega-conotoxin MVIIA): located in, EXP PMID:4071055; located in, EXP PMID:2441741
- P01521 (Alpha-conotoxin MI): located in, EXP PMID:7149738
- P0C1X1 (Conotoxin MIVA): located in, EXP PMID:14701840
- Q9TWL9: located in, EXP PMID:7876086
- P0DQM8 (Conotoxin MIIIJ): located in, EXP PMID:32245200
- P05485 (Omega-conotoxin MVIIB): located in, EXP PMID:2441741
